# abnormal tail ring morphology

Organism: Mus musculus
Source: Mouse Genome Informatics, Mammalian Phenotype annotations of single-gene genotypes

any structural anomaly of the segmentally patterned skin ridges appearing on the tail of rodents

Genes whose perturbation gives this phenotype (5):
- Flg (filaggrin): Flg<ft>/Flg<ft> PMID:4557539
- Lrp6 (low density lipoprotein receptor-related protein 6): Lrp6<Cd>/Lrp6<Cd> PMID:5893447
- Eda (ectodysplasin-A): Eda<Ta>/Eda<Ta> PMID:13103353; Eda<Ta>/Y PMID:13103353; Eda<Ta-30H>/Y; 3 more
- Edaradd (EDAR associated via death domain): Edaradd<cr>/Edaradd<cr>
- Foxp3 (forkhead box P3): Foxp3<sf>/Y PMID:2053595

Identifier: MP:0012078
Synonyms: abnormal tail band morphology; abnormal tail ridge morphology
Parent terms: is a abnormal skin condition
